Organism: Homo sapiens
Source: singleCellBase
Tissue: Hair

Markers, PMID 31676413 (1):
PMEL

Cell type: Melanocytes, Hair
Papers: Defining transcriptional signatures of Human hair follicle cell states
